Set: vesicle coat (GO:0030120)
Species: Caenorhabditis elegans
Database: WormEnrichr library GO Cellular Component AutoRIF Predicted zscore
Set type: genes predicted for the term from their co-expression with genes already linked to it

Genes (200):
sprr-3, laf-1, Y55B1AR.2, atx-2, psme-4, dmsr-8, ida-1, frm-8, dnbp-1, zyg-8, bris-1, tsg-101, larp-1, nrx-1, ubc-17, syd-1, B0198.3, pqn-20, akap-1, clip-1, K11H12.9, mca-3, lgc-39, lfi-1, dkf-2,
aakg-1, pkc-1, rab-3, C01F1.6, eat-4, vab-1, tag-180, lip-1, trp-2, egl-2, unc-2, zfh-2, gyf-1, gar-2, T28B11.1, mask-1, rle-1, nsf-1, Y59A8B.21, pll-1, mpz-1, cyld-1, unc-26, pde-3, max-2,
ceh-14, rpy-1, egl-36, npr-10, glc-3, ccb-1, cnt-1, mgl-3, lst-6, lgc-56, dyn-1, slmp-1, dgk-1, nkb-1, itsn-1, pitp-1, gpb-1, gar-1, gpa-7, unc-7, R04E5.8, T04C9.1, H10E21.5, trp-4, pdzd-8,
mfsd-6, dnj-25, bath-40, pod-1, glt-4, unc-53, gpcp-1, nrsn-1, cah-6, fmil-1, csnk-1, cha-1, dgk-5, efr-3, cab-1, pygl-1, rimb-1, vps-50, tyra-3, unc-18, unc-17, tbc-16, pcf-11, pad-1, F19C6.3,
unc-103, gap-3, nca-2, hpo-11, ZK721.3, hda-4, Y39A1A.22, aex-3, unc-16, F32B5.7, let-711, ZK688.5, rskn-1, C03H5.6, M01B12.4, par-1, amt-3, clh-2, gbb-1, tbc-8, W05H12.1, sul-2, cdka-1, nanp-1, unc-41,
dock-11, F28E10.1, kin-2, pis-1, rgs-6, unc-9, unc-13, nhr-6, ptl-1, pipp-4P, F28C1.3, Y54G2A.26, pxf-1, sec-16A.1, cdap-2, egl-3, trk-1, T28D6.5, mtm-10, nte-1, rbc-2, dop-5, unc-34, jip-1, sipa-1,
mrck-1, qui-1, mtm-6, pitr-1, cest-19, tub-2, tpa-1, mrp-4, plx-1, lin-41, daf-5, pde-1, mig-39, kin-1, B0546.3, kin-4, ptc-1, Y75B8A.13, tax-6, grk-2, ncx-4, twk-2, DH11.5, unc-10, Y50D7A.8,
egl-21, eat-6, npp-9, pifk-1A, rbf-1, unc-1, prhg-1, tsn-1, unc-79, R148.3, plc-1, skn-1, zfp-1, imph-1, K11D2.4, jnk-1, rabx-5, nhl-2, egl-8, egl-4, kvs-3, hum-1, F41H10.3, glb-25, egl-10
